Organism: Homo sapiens
Source: Harmonizome dataset CCLE Cell Line Gene Mutation Profiles
Set type: cell line
Association: gene-cell line associations by mutation of gene in cell line
Measurement: gene mutation by hybrid capture sequencing

Genes (175):
ABL2, ACACB, ADAM17, ADAM28, ADAMTSL3, ADGRG4, AGAP2, AKAP12, AKT1, ALPK3, ANAPC5, ARID1A, ARNT, ASPSCR1, ATRX, AXIN1, BAP1, BCR, BIRC6, BMPR2, BRCA2, BRD2, BTG1, CACNB2, CASP7,
CDK11B, CDKL4, CDKN1B, CEP43, CFI, CHD1, CHD8, CLTCL1, CNTN5, CNTRL, COL1A1, COL3A1, COPS5, COQ8A, CREB3L2, CSF1R, CSMD3, CUBN, CYB5R4, DAB1, DACH1, DAXX, DNAH8, DRD2, DST,
EDN1, EIF4G1, EP300, EPHA5, EPHA6, ERCC5, ETV5, ETV6, FANCM, FBN2, FCRL4, FGFR3, FLI1, FLNC, FN1, FNBP1, FOS, GHR, GRIA3, GRIN2A, GTSE1, GUCY2C, HERC2, HIF1A, HNF1A,
HNF1B, ILK, INHBA, IRS1, ITPR2, KDR, KLK7, KSR1, KTN1, LETM2, LNX2, LRGUK, LRRC2, LZTR1, MAF, MAML2, MAML3, MAP2K5, MAP2K6, MAP3K1, MAP3K13, MAP3K14, MAP3K2, MAP3K3, MAP4K3,
MAST1, MAST4, MECOM, MED13L, MRTFA, MTOR, MYH1, MYH9, MYLK, NCAM1, NCAPD3, NEK11, NEK3, NFIA, NR1H2, NTSR1, NUAK1, NUP133, NUTM1, PAX3, PDE4DIP, PDGFA, PDZRN4, PEX5L, PIK3C2G,
PIK3CA, PIK3CG, PKHD1, PPARG, PPP1R3A, PREX2, PRKDC, PSKH2, PTCH1, PTK2, PTK6, PTPN22, RAD21, RAD51B, RAPGEF2, RASGRF1, RGL3, RIMS2, RPS6KB1, SCRIB, SCYL3, SETDB1, SGK1, SIK3, SLC22A3,
SLC6A8, SMAD2, SMG1, SMURF2, SPEN, SPP1, STK24, STK25, STK31, STRADA, SUFU, TAB2, TEX14, TLK2, TMEM123, TMPO, TP53, TRIP11, TRPS1, TRRAP, TTN, UBE2O, UNC13C, VEGFC, VPS13B

Gene set: MDAMB361
